Organism: Homo sapiens
Source: Harmonizome dataset DISEASES Text-mining Gene-Disease Association Evidence Scores
Set type: disease
Association: gene-disease associations from automated text-mining of biomedical literature
Measurement: association by text-mining

Genes (52):
AVP, NPTX2, AQP2, AVPR2, UBOX5, OXT, POMC, ZFPL1, CRH, CLCNKA, WFS1, GHRH, PRL, PCSK1, TRH, REN, HACL2, CLCNKB, AVPR1A, ARHGAP4, AQP3, HIRA, LHX4, IGF1, INS,
NPS, GLI2, CA10, FNDC3A, GNRH1, CUTA, NPTN, L1CAM, ZIC2, PIK3C3, IRX2-DT, SOX3, C2, BSND, HESX1, CYS1, NPPA, SLC17A7, DHX9, SLC12A1, RPN1, KCNJ1, TRPV4, APEH, HADHA,
ADCY2, GLO1

Set: neurohypophyseal diabetes insipidus
OMIM mapping confirmed by DO. [SN]. (Human Disease Ontology, DOID_12388)
